type B pancreatic cell apoptotic process
Gallus gallus, Gene Ontology annotations

Any apoptotic process in a type B pancreatic cell, a cell located towards center of the islets of Langerhans that secretes insulin.

Identifier: GO:0097050
Synonyms: pancreatic B cell apoptosis; pancreatic beta cell apoptosis
Parent terms: is a epithelial cell apoptotic process
Aspect: biological process
Evidence codes: IEA electronic annotation

Genes annotated directly (2):
- CAPN10 (calpain 10): involved in, IEA
- RYR2 (ryanodine receptor 2): involved in, IEA
